negative regulation of vasoconstriction
Rattus norvegicus, Gene Ontology annotations

Any process that stops, prevents, or reduces the frequency, rate or extent of vasoconstriction.

Identifier: GO:0045906
Synonyms: down regulation of vasoconstriction; down-regulation of vasoconstriction; downregulation of vasoconstriction
Parent terms: is a regulation of vasoconstriction; is a negative regulation of multicellular organismal process
Regulates: negatively regulates vasoconstriction
Child terms with annotated genes: negative regulation of vascular associated smooth muscle contraction (5)
Aspect: biological process
Evidence codes: IDA direct assay; IEA electronic annotation; IMP mutant phenotype; ISO sequence orthology; ISS sequence or structural similarity

Genes annotated directly (12):
- Cx3cl1 (C-X3-C motif chemokine ligand 1): involved in, IDA PMID:19201996
- Mtnr1b (melatonin receptor 1B): involved in, IMP PMID:10199853
- Dusp5 (dual specificity phosphatase 5): involved in, IMP PMID:25397684
- Itgb1 (integrin subunit beta 1): involved in, ISS; ISO
- Hspa1b (heat shock protein family A (Hsp70) member 1B): involved in, IMP PMID:15381648
- Mmp2 (matrix metallopeptidase 2): involved in, IDA PMID:19482300
- Lep (leptin): involved in, IDA PMID:20978518
- Hif1a (hypoxia inducible factor 1 subunit alpha): involved in, IMP PMID:21106323
- Nos1 (nitric oxide synthase 1): involved in, IMP PMID:23640592
- Hspa1a (heat shock protein family A (Hsp70) member 1A): involved in, IMP PMID:15381648
- Svep1 (sushi, von Willebrand factor type A, EGF and pentraxin domain containing 1): involved in, ISS; ISO
- Itga4 (integrin subunit alpha 4): involved in, IEA; ISO

Genes annotated directly: involved in, ISO (4):
- Adm (adrenomedullin)
- Bmpr2 (bone morphogenetic protein receptor type 2)
- Ahr (aryl hydrocarbon receptor)
- Itga9 (integrin subunit alpha 9)

Further genes annotated to more specific terms (5):
- Arhgap42 (Rho GTPase activating protein 42)
- C3 (complement C3)
- Dock4 (dedicator of cytokinesis 4)
- Dock5 (dedicator of cytokinesis 5)
- Stub1 (STIP1 homology and U-box containing protein 1)
